Organism: Homo sapiens
Source: Enrichr library Rare Diseases AutoRIF ARCHS4 Predictions
Set type: genes associated with a disease
Resource: https://amp.pharm.mssm.edu/geneshot/

Genes (200):
ABCA2, AGAP2, AK5, ALDH3B2, ANGPTL7, ANXA11, ARHGAP4, ARPC4, ARRDC1, ATP2A3, ATP6AP1, ATP6V0C, BTBD2, CACNA1I, CAMKK2, CAMTA2, CAPNS1, CARNS1, CBX7, CCND3, CD3E, CERCAM, CHAD, CLPTM1, CLTB,
CNFN, CNP, COL10A1, CORO1B, CPT1A, CRNN, CRYBG1, CSRP1, CST3, CSTA, CTSF, CYTH1, DBNDD2, DGKZ, DMP1, DNAJB2, DOCK10, DPP7, ECM1, ELF5, EMB, EML3, EPHB6, ESYT2, FA2H,
FAIM2, FBRS, FXYD5, GAS7, GPR137, GRIN1, GRINA, GRK2, GSTK1, GUK1, HAPLN2, HCN2, HIVEP2, HM13, HPCAL1, HTRA1, IBSP, IDS, IGSF8, IQSEC1, ITM2B, ITPK1, ITPKB, JUNB, KCNAB2,
KCNJ9, KCNT1, KIAA0513, KLC2, KLK12, KLK13, KRT13, KRT4, KRT78, LGI3, LMTK1, LTBP3, LYNX1, LYPD2, MADD, MAG, MARK2, MBP, MEF2D, MEPE, MFSD6, MICAL2, MINK1, MLLT6, MTURN,
MUC21, MUC22, MUC7, NAPA, NCDN, NDRG2, NFIC, NPDC1, NR1D1, NR1H2, NRGN, NUCB1, OAZ1, OPRPN, P2RX2, PACS1, PACSIN1, PAQR6, PBXIP1, PHYHIP, PLEKHB1, PLEKHM2, PLP2, PNPLA6, PPL,
PPM1M, PPP1R9B, PPP3R1, PRKAR1B, PRKCH, PRNP, PTGDS, PXMP4, RAB11B, RAB1B, RAB5B, RAB5C, RALGDS, RHCG, RHOG, RNH1, RPTN, S100A11, SCAMP2, SCN1B, SEPTIN4, SFRP4, SH3GLB2, SIRPA, SNCB,
SNCG, SNPH, SOST, SPINK5, SPINK7, SPNS2, SPOCK2, SPRR1B, SPRR2A, SPRR2D, SPRR3, SPRYD3, SRPRA, SSH3, ST14, STATH, STIM1, SUN2, SYN1, SYT7, TGM3, TICAM1, TLE5, TMBIM1, TMEM109,
TMEM127, TMEM235, TMEM63A, TNK2, TOLLIP, TOM1L2, TP53INP2, TPCN1, TPPP, TSC22D4, TSPO, TUBA4A, USF2, VAMP2, VCX, VCX3A, VIPR1, VPS51, WBP2, WDTC1, YPEL3, ZBTB4, ZBTB7A, ZER1, ZNF812P

Gene set: Chondrocalcinosis 2
